# PBMC-L2-CD56-bright Natural Killer

Organism: Homo sapiens
Source: Enrichr library Azimuth 2023
Set type: marker genes of a cell type
Resource: https://azimuth.hubmapconsortium.org/

Genes (9):
FCER1G, KLRC1, NCAM1, PPP1R9A, SPINK2, SPTSSB, TNFRSF11A, TRDC, XCL1
